Transcription factor: Pygo2 (pygopus 2)
Species: Mus musculus
Database: TransmiR v3, ChIP-seq

Level 1: binding at a predicted promoter (1):
- mmu-mir-101c
